# intramembranous ossification

Organism: Mus musculus
Source: Gene Ontology annotations
Aspect: biological process
Evidence codes: IGI genetic interaction; IMP mutant phenotype

Direct ossification that occurs within mesenchyme or an accumulation of relatively unspecialized cells.

Genes annotated directly (6):
- Axin2 (axin 2): acts upstream of or within, IMP PMID:15790973
- Col1a1 (collagen, type I, alpha 1): acts upstream of or within, IGI with Mmp2 PMID:17440987
- Fgf18 (fibroblast growth factor 18): acts upstream of or within, IMP PMID:17014841
- Git1 (GIT ArfGAP 1): involved in, IMP PMID:32460388
- Mmp2 (matrix metallopeptidase 2): acts upstream of or within, IGI with Col1a1 PMID:17440987
- Mn1 (Mn1 proto-oncogene, transcriptional regulator): acts upstream of or within, IMP PMID:15870292

Identifier: GO:0001957
Parent terms: is a direct ossification
